Organism: Danio rerio
Source: ZFIN single-gene phenotypes, by affected structure or process
Aspect: biological process

Genes whose perturbation gives this phenotype (72):
- slc25a42 (solute carrier family 25 member 42): (disrupted) AB + MO1-Hsa.SLC25A42 ZDB-PUB-151107-3; (disrupted) AB + MO2-Hsa.SLC25A42 ZDB-PUB-151107-3
- h2af1al (H2A histone family member 1a like): (arrested) WT + MO1-h2af1al + MO4-tp53 ZDB-PUB-130903-47; (arrested) WT + MO1-h2af1al ZDB-PUB-130903-47
- mybpc1 (myosin binding protein C1): (delayed) WT + MO1-mybpc1 ZDB-PUB-130805-21
- cygb1 (cytoglobin 1): (disrupted) cygb1<sud20/sud20> (RW) ZDB-PUB-201229-21
- ambra1b (autophagy and beclin 1 regulator 1b): (disrupted) AB + MO1-ambra1b ZDB-PUB-140613-2
- ap1m1 (adaptor related protein complex 1 subunit mu 1): (delayed) AB + MO1-ap1m1 ZDB-PUB-131115-9
- cacnb1 (calcium voltage-gated channel auxiliary subunit beta 1): (arrested) cacnb1<ts25/ts25> ZDB-PUB-970210-34
- mgat1b (alpha-1,3-mannosyl-glycoprotein 2-beta-N-acetylglucosaminyltransferase b): (delayed) mgat1b<ecu300/ecu300> (AB) ZDB-PUB-240828-6
- slc39a7 (solute carrier family 39 member 7): (disrupted) WT + MO1-slc39a7 ZDB-PUB-120823-9
- chm (CHM Rab escort protein): (delayed) chm<ru848/ru848> ZDB-PUB-090106-39
- cyp11c1 (cytochrome P450, family 11, subfamily C, polypeptide 1): (delayed) WT + MO1-cyp11c1 ZDB-PUB-131122-2
- leap2 (liver-expressed antimicrobial peptide 2): (increased process quality) leap2<wmu4/wmu4> ZDB-PUB-241001-5
- hel: (arrested) hel<tg287/tg287> ZDB-PUB-970210-34
- dio3b (iodothyronine deiodinase 3b): (disrupted) WIK + MO1-dio3b ZDB-PUB-140402-2
- synpo2la (synaptopodin 2-like a): (arrested) WT + MO1-synpo2la ZDB-PUB-100317-14
- stxbp1a (syntaxin binding protein 1a): (disrupted) stxbp1a<s3000/s3000> (WIK) ZDB-PUB-160311-4
- masp1 (MBL associated serine protease 1): (process quality) AB + MO4-masp1 ZDB-PUB-170305-1; (process quality) AB + MO4-masp1 + MO4-tp53 ZDB-PUB-170305-1
- lmln (leishmanolysin like peptidase): (decreased occurrence) WT + MO1-lmln ZDB-PUB-130309-2; (decreased occurrence) WT + MO2-lmln ZDB-PUB-130309-2
- dync1li1 (dynein, cytoplasmic 1, light intermediate chain 1): (decreased process quality) TU + MO1-dync1li1 ZDB-PUB-161224-20; (decreased process quality) TU + MO1-dync1li1 + MO4-tp53 ZDB-PUB-161224-20
- ndufaf7 (NADH:ubiquinone oxidoreductase complex assembly factor 7): (delayed) WT + MO1-ndufaf7 ZDB-PUB-140520-4
- mtm1 (myotubularin 1): (disrupted) WT + MO1-mtm1 ZDB-PUB-090217-12; (decreased occurrence) AB + MO4-mtm1 ZDB-PUB-130710-122
- xbp1 (X-box binding protein 1): (arrested) WT + MO1-xbp1 ZDB-PUB-070303-20; (arrested) WT + MO2-xbp1 ZDB-PUB-070303-20
- prkcg (protein kinase C, gamma): (arrested) WT + MO1-prkcg ZDB-PUB-100614-18
- spast (spastin): (delayed) spast<ula1/ula1> ZDB-PUB-200422-174
- gpx4b (glutathione peroxidase 4b): (arrested) WT + MO1-gpx4b ZDB-PUB-150901-20
- nfkb2 (nuclear factor of kappa light polypeptide gene enhancer in B-cells 2 (p49/p100)): (decreased rate) WT + MO2-nfkb2 ZDB-PUB-180810-8
- hat: (arrested) hat<te313/te313> ZDB-PUB-970210-34
- hpf1 (histone PARylation factor 1): (decreased process quality) AB + MO1-hpf1 ZDB-PUB-180321-3; (decreased process quality) AB + MO2-hpf1 ZDB-PUB-180321-3
- ctns (cystinosin, lysosomal cystine transporter): (delayed) ctns<sa14661/sa14661> ZDB-PUB-200607-3; (delayed) ctns<sa14661/sa14661> ZDB-PUB-170216-2
- ttn.1 (titin, tandem duplicate 1): (delayed) TL + MO3-ttn.1 ZDB-PUB-070813-8; (delayed) TL + MO4-ttn.1 ZDB-PUB-070813-8
- mymk (myomaker, myoblast fusion factor): (delayed) WT + MO1-mymk ZDB-PUB-140801-12; (delayed) WT + MO2-mymk ZDB-PUB-140801-12
- slc39a10 (solute carrier family 39 member 10): (delayed) WT + MO1-slc39a10 + MO4-tp53 ZDB-PUB-160610-8
- yy1a (YY1 transcription factor a): (arrested) WT + MO1-yy1a ZDB-PUB-160301-1
- hdac1 (histone deacetylase 1): (delayed) hdac1<hi1618Tg/hi1618Tg> ZDB-PUB-040920-6
- jmjd6 (jumonji domain containing 6, arginine demethylase and lysine hydroxylase): (disrupted) WT + MO2-jmjd6 ZDB-PUB-041008-11
- kcnh6a (potassium voltage-gated channel subfamily H member 6a): (delayed) kcnh6a<tb218/tb218> ZDB-PUB-100625-24
- tp53 (tumor protein p53): (delayed) tp53<ka801/ka801> (AB) ZDB-PUB-190724-8
- dync1li2 (dynein, cytoplasmic 1, light intermediate chain 2): (decreased process quality) TU + MO2-dync1li2 ZDB-PUB-161224-20; (decreased process quality) TU + MO1-dync1li2 ZDB-PUB-161224-20; (decreased process quality) TU + MO1-dync1li2 + MO4-tp53 ZDB-PUB-161224-20
- synpo2lb (synaptopodin 2-like b): (arrested) WT + MO1-synpo2lb ZDB-PUB-100317-14
- nr3c1 (nuclear receptor subfamily 3, group C, member 1 (glucocorticoid receptor)): (decreased occurrence) WT + MO2-nr3c1 ZDB-PUB-160709-6
- rnf213a (ring finger protein 213a): (decreased occurrence) WT + MO2-rnf213a ZDB-PUB-151105-6
- rnasel2 (ribonuclease like 2): (disrupted) AB + MO2-rnasel5 ZDB-PUB-150520-15; (delayed) AB + MO2-rnasel5 ZDB-PUB-150520-15
- chrnd (cholinergic receptor nicotinic delta subunit): (arrested) chrnd<ts29/ts29> ZDB-PUB-970210-34; (arrested) chrnd<tf207c/tf207c> ZDB-PUB-970210-34; (arrested) chrnd<tj19d/tj19d> ZDB-PUB-970210-34
- unm_tk34b: (arrested) unm_tk34b<tk34b/tk34b> ZDB-PUB-970210-34
- npc1 (Niemann-Pick disease, type C1): (decreased rate) WT + MO1-npc1 ZDB-PUB-180810-8
- vtg2 (vitellogenin 2): (increased process quality) vtg2<inr103/inr103> ZDB-PUB-231102-9
- lnc.cnib1: (decreased occurrence) lnc.cnib1<zf3099/+> ZDB-PUB-190528-12; (decreased occurrence) lnc.cnib1<zf3098/+> ZDB-PUB-190528-12
- ca10a (carbonic anhydrase 10 (inactive)a): (delayed) AB/TL + MO1-ca10a ZDB-PUB-150729-2; (delayed) AB/TL + MO2-ca10a ZDB-PUB-150729-2
- cd63 (CD63 molecule): (delayed) WT + MO3-cd63 ZDB-PUB-110609-30; (delayed) WT + MO2-cd63 ZDB-PUB-110609-30
- mtmr12 (myotubularin related protein 12): (decreased occurrence) AB + MO2-mtmr12 ZDB-PUB-130710-122
- ambra1a (autophagy and beclin 1 regulator 1a): (disrupted) AB + MO1-ambra1a ZDB-PUB-140613-2
- valopa (vertebrate ancient long opsin a): (decreased occurrence) RW + CRISPR2-valopa + CRISPR3-valopa ZDB-PUB-161030-7; (delayed) RW + CRISPR2-valopa + CRISPR3-valopa ZDB-PUB-161030-7
- esr2a (estrogen receptor 2a): (premature) esr2a<umo11> ZDB-PUB-170412-2; (disrupted) WT + MO1-esr2a ZDB-PUB-090319-13
- ripk2 (receptor-interacting serine-threonine kinase 2): (delayed) ripk2<ihb47/ihb47> (AB/TU) ZDB-PUB-180426-16
- gdpd5a (glycerophosphodiester phosphodiesterase domain containing 5a): (arrested) WT + MO1-gdpd5a ZDB-PUB-171206-2
- fignl1 (fidgetin like 1): (decreased occurrence) WT + MO1-fignl1 ZDB-PUB-180315-3
- ap1m3 (adaptor related protein complex 1 subunit mu 3): (delayed) AB + MO1-ap1m3 ZDB-PUB-131115-9
- stac3 (SH3 and cysteine rich domain 3): (delayed) stac3<biu103/biu103> (AB) ZDB-PUB-241127-26
- cyp19a1b (cytochrome P450 family 19 subfamily A member 1b): (decreased occurrence) y1Tg + MO3-cyp19a1b ZDB-PUB-160917-8
- fhl1a (four and a half LIM domains 1a): (disrupted) WT + MO3-fhl1a ZDB-PUB-180509-21
- znf143b (zinc finger protein 143b): (disrupted) AB + MO1-znf143b + MO2-znf143b ZDB-PUB-120125-42
- pip4k2aa (phosphatidylinositol-5-phosphate 4-kinase, type II, alpha a): (process quality) WT + MO2-pip4k2aa ZDB-PUB-170214-197
- syf2 (SYF2 pre-mRNA-splicing factor): (disrupted) WT + MO1-syf2 ZDB-PUB-120327-13
- sack1fa (scaffolding CK1 anchoring protein Fa): (premature) fam83fa<fci401/fci401> (AB) ZDB-PUB-241023-3; (premature) fam83fa<fci402/fci402> (AB) ZDB-PUB-241023-3
- valopb (vertebrate ancient long opsin b): (decreased occurrence) RW + CRISPR1-valopb + CRISPR2-valopb ZDB-PUB-161030-7
- chrna1 (cholinergic receptor nicotinic alpha 1 subunit): (arrested) chrna1<tk48d/tk48d> ZDB-PUB-970210-34
- klf17 (KLF transcription factor 17): (non-progressive) klf17<uy21/+>; klf17<uy22/+> ZDB-PUB-190929-3
- zja: (delayed) zja<ta65a/ta65a> ZDB-PUB-970210-12
- iars1 (isoleucyl-tRNA synthetase 1): (decreased process quality) WT + MO3-iars1 ZDB-PUB-170125-12; (decreased process quality) WT + MO2-iars1 ZDB-PUB-170125-12
- gnav1 (guanine nucleotide binding protein (G protein) alpha v1): (increased rate) gnav1<uk10/uk10> (AB/TU) ZDB-PUB-240511-4; (premature) gnav1<uk10/uk10> (AB/TU) ZDB-PUB-240511-4
- gfpt1 (glutamine--fructose-6-phosphate transaminase 1): (arrested) gfpt1<z110/z110> (AB) ZDB-PUB-161216-3
- ndr1 (nodal-related 1): (arrested) ndr1<hi975Tg/hi975Tg> ZDB-PUB-040708-1

Further genes annotated to more specific terms (2):
katnal2, nod1

Phenotype: hatching
The emergence of an immature organism from a protective structure.
Identifier: GO:0035188
Parent terms: is a organism emergence from protective structure; part of multicellular organism development
Child terms with annotated genes: hatching behavior (2)
